Disease: Charcot-Marie-Tooth disease dominant intermediate E
Species: Homo sapiens
Database: GenCC gene-disease validity submissions
Identifier: MONDO:0013758

Genes (1):
- INF2 (inverted formin 2): definitive (autosomal dominant, ClinGen) PMID:22187985 PMID:23349293; strong (autosomal dominant, Labcorp Genetics (formerly Invitae)) PMID:22187985; supportive (autosomal dominant, Orphanet) PMID:22187985; strong (autosomal dominant, PanelApp Australia) PMID:20023659 PMID:22187985
